# PMC5675827 F7

Organism: Homo sapiens
Source: Enrichr library PFOCR Pathways 2023
Set type: genes read from a pathway figure of a published paper
Resource: https://pfocr.wikipathways.org/

Genes (11):
- TNFRSF10A (TNF receptor superfamily member 10a)
- HSPD1 (heat shock protein family D (Hsp60) member 1)
- CASP3 (caspase 3)
- FADD (Fas associated via death domain)
- BIRC2 (baculoviral IAP repeat containing 2)
- TNFRSF10B (TNF receptor superfamily member 10b)
- DIABLO (diablo IAP-binding mitochondrial protein)
- HTRA2 (HtrA serine peptidase 2)
- SRC (SRC proto-oncogene, non-receptor tyrosine kinase)
- HMOX2 (heme oxygenase 2)
- RAD17 (RAD17 checkpoint clamp loader component)

Study: PMC5675827
